Organism: Candida parapsilosis CDC317
Source: Gene Ontology annotations
Aspect: biological process
Evidence codes: IEA electronic annotation

Genes annotated directly: acts upstream of or within, IEA (7):
- RAD1 (ssDNA endodeoxyribonuclease)
- MSH2 (mismatch repair ATPase)
- RAD50 (MRX complex DNA-binding subunit)
- POL1 (DNA-directed DNA polymerase alpha catalytic subunit)
- MSH3 (mismatch repair protein)
- YBL053 (Ybl053p)
- RAD10 (Rad10p)

GO term: gene conversion at mating-type locus
The conversion of the mating-type locus from one allele to another resulting from the recombinational repair of a site-specific double-strand break at the mating-type locus with information from a silent donor sequence. There is no reciprocal exchange of information because the mating-type locus copies information from the donor sequence and the donor sequence remains unchanged.
Identifier: GO:0007534
Synonyms: strand invasion involved in gene conversion at mating-type locus
Parent terms: is a mitotic recombination; is a gene conversion; part of mating type switching
